Transcription factor: ZNF140 (zinc finger protein 140)
Species: Homo sapiens
Database: ChEA3 tissue library, lymphatic
Content: genes co-expressed with the factor in samples of this tissue

Co-expressed genes (300):
CELF6, THAP9, ZNF410, CACNB2, NSUN6, ZNF596, IQCH, WDR89, RP4-777O23.3, ZNF761, C3orf38, SUGT1, PARG, MISFA, ERVK3-1, RXYLT1, AC093642.5, CWC15, RPSAP41, MNAT1, ZNF550, CBY1, RP11-33B1.1, RP11-27I1.4, CHRNB2,
RBM4B, RP11-504P24.3, NKAPP1, RP4-614O4.11, ZNF232, TMEM260, KIF27, CASP8AP2, BRD3OS, TPTEP1, AC213203.1, RP11-15H20.8, SERGEF, VDAC1P8, RP11-145E5.5, RP11-453E17.3, RP11-295P9.13, ZDHHC4, ZSCAN32, ARHGEF38, RP1-37E16.12, PCBP2, WRN, MYOT, AC097374.2,
SAPCD1, BEND3P1, AC018804.6, AC008132.13, ARMH4, AC092651.1, MBLAC1, XX-CR54.1, ZNF518A, BMS1P4, POLR1HASP, RRN3P2, ZNF845, ZNF605, ATP2C2, HCG27, MRPL46, LINC00680, GNRHR, OBI1, MDP1, NEURL4, RP11-252A24.2, C14orf93, SMIM26,
API5, IFT70A, PSPC1P1, AC092835.2, GOLGA8M, METTL15, MTERF1, FAM161B, IFT70B, RP11-1023L17.1, GPN1, NBPF5P, TEX21P, AC068279.3, RP11-343C2.9, TEN1, KIZ, RP3-461F17.3, PDZK1P1, CSPG4P10, RP3-465N24.5, PEX1, ZFP90, RP11-894J14.5, AC009120.3,
PPP1R2, MRPS31P4, BMS1P7, TAF1, NUPR2, RPL23AP53, RP11-6L6.2, TUBA3E, AC096579.13, CCDC180, LA16C-306E5.2, C6orf47, GANC, OR7E47P, MIPEPP3, RP11-303G3.6, TSTD3P, CC2D2B, ARK2N, HCG22, RP11-111F5.5, DEFB109D, SMURF2P1, IMPA1, LRRC37A6P,
ZNF337, TDH, CHTOP, RP11-262H14.11, GS1-259H13.13, PAIP2, ANOS2P, ALG1L2, GFOD3P, NDUFV2P1, ZNF512, AC007875.2, RPL7P42, CDIPTOSP, CTD-2547E10.6, GHRL, SUGT1P1, AC130709.1, PGBD4P3, ENPP7P1, FAM91A3P, RP11-458D21.5, POLR1H, VPS11, RP5-937E21.8,
SCAMP1, CTD-2116N17.1, RP11-73B2.6, KIAA1614, CAPN3, AC005779.2, TRGV1, TRIM26BP, RP1-172N19.1, TRPC5OS, RNY4P13, CTD-2313N18.7, NOL12, HSFY2, CFAP99, RP1-283E3.4, RP11-756A22.7, RP11-885B4.2, ZNF718, ABHD11, ZNF345, LINC00674, ZBTB35, RP11-402G3.3, TSSK1B,
ZBTB45P1, PFN1P8, BMS1P3, RP11-402G3.5, ANKRD20A5P, VMA12, AF011889.5, AC010547.9, PARGP1, CTD-2666L21.1, MATN1, TMEM62, RNASE11, C10orf143, AC010980.2, PRIM2, DEFB109B, BBOF1, CST13P, GS1-124K5.8, GUSBP1, BMS1P2, ZNF23, NCOR1P1, ANKRD18A,
STPG4, UBE2Q2P1, ARIH2, TSSK2, WEE2, WASHC2EP, CHMP4A, CD99P1, STRIP1, KDM4A, AC004381.8, CSNK1G1, FAM238A, ULK4P2, RP11-343C2.7, GPR79P, RP11-690I21.3, CCDC179, RP11-113D6.10, ANKEF1, OR7E126P, MRPL35P3, RP11-505K9.4, DCP1A, WASHC2FP,
RP11-141C7.2, RP11-15B24.3, ADAM20P1, HMGB3P20, CTB-161M19.2, PFN1P4, RP11-307F22.2, RAB28P5, XX-FW81066F1.2, ESRRAP2, SDHAP1, CXorf51B, SHQ1, RBBP4P2, PAGE2B, H2BC1, KCTD11, BEND3P3, GOLM2, ALX3, TBC1D26, RP11-123K3.4, FAM236A, RP11-206L10.8, RP11-322N21.2,
ANKRD18CP, TZMP1, RP11-6B6.3, SMIM2, SYNJ2BP-COX16, RP13-33H18.1, PFN1P3, CSPG4P11, TUBA3C, RPS21P4, RP11-382B18.5, PPP1R2B, SMIM10L2B, RP11-55J15.2, C16orf82, RP11-104G3.2, PPP1R2P1, SLC71A3P, RP13-726E6.2, AGAP7P, RP11-23J9.7, RP11-50E11.2, OR2C3, THTPA, RP3-511B24.5,
CATSPERZ, FIGNL2, ERICH6, INCA1, FAM231D, RP1-302G2.5, CTD-2649C14.1, RFX4, RP11-128B16.5, ADAM7, TIMM23B, WARS2, LRRC77P, NR2E3, RP11-574E24.3, INHCAP, PDPR, SEC22B, TMEM265, FADD, CCDC196, GS1-600G8.4, ULK4P3, FDPSP7, SEPTIN14P19
